Organism: Homo sapiens
Source: DGIdb

Targets (6):
- ATP2A1 (ATPase sarcoplasmic/endoplasmic reticulum Ca2+ transporting 1): TTD
- CYP2A6 (cytochrome P450 family 2 subfamily A member 6): PharmGKB
- IKBKG (inhibitor of nuclear factor kappa B kinase regulatory subunit gamma): PharmGKB
- NFKB1 (nuclear factor kappa B subunit 1): DTC
- NFKB2 (nuclear factor kappa B subunit 2): DTC
- RELA (RELA proto-oncogene, NF-kB subunit): DTC

Compound: ARTESUNATE
